# nanR iModulon

Organism: Salmonella enterica Typhimurium LT2
Source: iModulonDB, dataset core
Method: independent component analysis of an RNA expression compendium
Expression variance explained: 0.54%

Member genes:
- STM1128: putative sodium/glucose cotransporter [Amino acid transport and metabolism]
- STM1129: putative inner membrane protein [Carbohydrate transport and metabolism]
- STM1130: putative inner membrane protein [Cell wall/membrane/envelope biogenesis]
- STM1131: putative outer membrane protein [Cell wall/membrane/envelope biogenesis]
- STM1132: putative sugar transport protein [Intracellular trafficking, secretion, and vesicular transport]
- STM1133: putative dehydrogenases and related proteins [Function unknown]
- yhcH (STM3335): putative cytoplasmic protein [Carbohydrate transport and metabolism]
- nanK (STM3336): putative ManNAc kinase [Nucleotide transport and metabolism]
- nanE (STM3337): putative ManNAc-6P epimerase [Carbohydrate transport and metabolism]
- nanT (STM3338): MFS family sialic acid transport protein [Amino acid transport and metabolism]
- nanA (STM3339): N-acetylneuraminate lyase [Coenzyme transport and metabolism]

Regulator: nanR
Category: Uncharacterized
Overlap with the known regulon: precision 90%, recall 82%
